ephrin receptor signaling pathway
Homo sapiens, Harmonizome dataset GO Biological Process Annotations 2015

The series of molecular signals generated as a consequence of an ephrin receptor binding to an ephrin. (Gene Ontology, GO_0048013)

Link: http://amigo.geneontology.org/amigo/term/GO:0048013
Set type: biological process

Genes (90):
- ACTB (actin beta)
- ACTG1 (actin gamma 1)
- ACTR2 (actin related protein 2)
- ACTR3 (actin related protein 3)
- ADAM10 (ADAM metallopeptidase domain 10)
- ANKS1A (ankyrin repeat and sterile alpha motif domain containing 1A)
- AP2A1 (adaptor related protein complex 2 subunit alpha 1)
- AP2A2 (adaptor related protein complex 2 subunit alpha 2)
- AP2B1 (adaptor related protein complex 2 subunit beta 1)
- AP2M1 (adaptor related protein complex 2 subunit mu 1)
- AP2S1 (adaptor related protein complex 2 subunit sigma 1)
- APH1A (aph-1A gamma-secretase subunit)
- APH1B (aph-1B gamma-secretase subunit)
- ARHGEF28 (Rho guanine nucleotide exchange factor 28)
- ARHGEF7 (Rho guanine nucleotide exchange factor 7)
- ARPC1A (actin related protein 2/3 complex subunit 1A)
- ARPC2 (actin related protein 2/3 complex subunit 2)
- ARPC3 (actin related protein 2/3 complex subunit 3)
- ARPC5 (actin related protein 2/3 complex subunit 5)
- CDC42 (cell division cycle 42)
- CDK5R1 (cyclin dependent kinase 5 regulatory subunit 1)
- CFL1 (cofilin 1)
- CHN1 (chimerin 1)
- CRK (CRK proto-oncogene, adaptor protein)
- DNM1 (dynamin 1)
- EFNA1 (ephrin A1)
- EFNA2 (ephrin A2)
- EFNA3 (ephrin A3)
- EFNA4 (ephrin A4)
- EFNA5 (ephrin A5)
- EFNB1 (ephrin B1)
- EFNB2 (ephrin B2)
- EFNB3 (ephrin B3)
- EPHA1 (EPH receptor A1)
- EPHA10 (EPH receptor A10)
- EPHA2 (EPH receptor A2)
- EPHA3 (EPH receptor A3)
- EPHA4 (EPH receptor A4)
- EPHA5 (EPH receptor A5)
- EPHA6 (EPH receptor A6)
- EPHA7 (EPH receptor A7)
- EPHA8 (EPH receptor A8)
- EPHB1 (EPH receptor B1)
- EPHB2 (EPH receptor B2)
- EPHB3 (EPH receptor B3)
- EPHB4 (EPH receptor B4)
- EPHB6 (EPH receptor B6)
- FYN (FYN proto-oncogene, Src family tyrosine kinase)
- GIT1 (GIT ArfGAP 1)
- GRIN1 (glutamate ionotropic receptor NMDA type subunit 1)
- GRIN2B (glutamate ionotropic receptor NMDA type subunit 2B)
- HRAS (HRas proto-oncogene, GTPase)
- ITSN1 (intersectin 1)
- KALRN (kalirin RhoGEF kinase)
- LIMK1 (LIM domain kinase 1)
- LYN (LYN proto-oncogene, Src family tyrosine kinase)
- MMP2 (matrix metallopeptidase 2)
- MMP9 (matrix metallopeptidase 9)
- MYH10 (myosin heavy chain 10)
- MYH11 (myosin heavy chain 11)
- MYH14 (myosin heavy chain 14)
- MYH9 (myosin heavy chain 9)
- MYL12A (myosin light chain 12A)
- MYL12B (myosin light chain 12B)
- MYL6 (myosin light chain 6)
- MYL9 (myosin light chain 9)
- NCK2 (NCK adaptor protein 2)
- NCSTN (nicastrin)
- NGEF (neuronal guanine nucleotide exchange factor)
- PAK1 (p21 (RAC1) activated kinase 1)
- PAK3 (p21 (RAC1) activated kinase 3)
- PSEN2 (presenilin 2)
- PSENEN (presenilin enhancer, gamma-secretase subunit)
- PTK2 (protein tyrosine kinase 2)
- PTPN11 (protein tyrosine phosphatase non-receptor type 11)
- RAC1 (Rac family small GTPase 1)
- RASA1 (RAS p21 protein activator 1)
- RHOA (ras homolog family member A)
- ROCK1 (Rho associated coiled-coil containing protein kinase 1)
- ROCK2 (Rho associated coiled-coil containing protein kinase 2)
- SDC2 (syndecan 2)
- SDCBP (syndecan binding protein)
- SIPA1L1 (signal induced proliferation associated 1 like 1)
- SRC (SRC proto-oncogene, non-receptor tyrosine kinase)
- SS18 (SS18 subunit of BAF chromatin remodeling complex)
- TIAM1 (TIAM Rac1 associated GEF 1)
- VAV2 (vav guanine nucleotide exchange factor 2)
- VAV3 (vav guanine nucleotide exchange factor 3)
- WASL (WASP like actin nucleation promoting factor)
- YES1 (YES proto-oncogene 1, Src family tyrosine kinase)
